Organism: Homo sapiens
Source: Probes & Drugs

Targets (11):
- ALDH1A1 (aldehyde dehydrogenase 1 family member A1): biochemical pActivity 4.4
- AMPC: biochemical pActivity 5.5
- CYP1A2 (cytochrome P450 family 1 subfamily A member 2): biochemical pActivity 5.45
- CYP2C19 (cytochrome P450 family 2 subfamily C member 19): biochemical pActivity 4.85
- CYP2C9 (cytochrome P450 family 2 subfamily C member 9): biochemical pActivity 5.05
- CYP2D6 (cytochrome P450 family 2 subfamily D member 6 (gene/pseudogene)): biochemical pActivity 4.65
- GAA (alpha glucosidase): biochemical pActivity 4.95
- HTT (huntingtin): biochemical pActivity 5.0
- KDM4E (lysine demethylase 4E): biochemical pActivity 4.4
- RAB9A (RAB9A, member RAS oncogene family): biochemical pActivity 5.25
- RORC (RAR related orphan receptor C): biochemical pActivity 4.45

Compound: WAY-336914
